# formation of translation preinitiation complex

Organism: Bos taurus
Source: Gene Ontology annotations
Aspect: biological process
Evidence codes: IBA biological aspect of ancestor; IEA electronic annotation

The joining of the small ribosomal subunit, ternary complex, and mRNA.

Genes annotated directly (5):
- DHX29 (DExH-box helicase 29): involved in, IEA
- EIF2D (eukaryotic translation initiation factor 2D): involved in, IEA; IBA
- EIF2S2 (eukaryotic translation initiation factor 2 subunit beta): involved in, IBA
- EIF2S3 (eukaryotic translation initiation factor 2 subunit gamma): involved in, IBA
- MTIF2 (mitochondrial translational initiation factor 2): involved in, IEA

Identifier: GO:0001731
Synonyms: formation of translation pre-initiation complex; translation preinitiation complex assembly
Parent terms: is a protein-RNA complex assembly; part of cytoplasmic translational initiation
